torsion dystonia 4
Drosophila melanogaster, Alliance of Genome Resources disease annotations

A dystonia that is characterized by progressive laryngeal and cervical dystonia (onset in the second to third decade of life) followed by involvement of other muscles, such as the neck or limbs that has material basis in autosomal dominant inheritance of heterozygous mutation in the tubulin beta 4A class IVa (TUBB4A) gene on chromosome 19p13.

Identifier: DOID:0090041
Synonyms: dystonia musculorum deformans 4; DYT4; hereditary whispering dysphonia; torsion dystonia 4, autosomal dominant; torsion dystonia 4, autosomal dominant type
Parent terms: is a autosomal dominant disease; is a Voice Disorders; is a Dystonia Musculorum Deformans
Evidence codes: IEA electronic annotation

Associated genes (1):
- betaTub56D (beta-Tubulin at 56D): implicated via orthology, IEA based on TUBB4A (Hsa)
